Organism: Drosophila melanogaster
Source: Alliance of Genome Resources disease annotations
Evidence codes: IEA electronic annotation

Associated genes (1):
- CG7457 (uncharacterized protein): implicated via orthology, IEA based on TONSL (Hsa)

Disease: spondyloepimetaphyseal dysplasia, Sponastrime type
A spondyloepimetaphyseal dysplasia that is characterized by spondylar and nasal changes, with striations of the metaphyses that has material basis in autosomal recessive inheritance.
Identifier: DOID:5684
Synonyms: skeletal dysplasia with extra-skeletal manifestations; Sponastrime dysplasia; Spondylar and nasal alterations-striated metaphyses syndrome; Spondylar and nasal alterations with striated metaphyses; TONSL-related condition
Parent terms: is a autosomal recessive disease; is a spondyloepimetaphyseal dysplasia
